Organism: Homo sapiens
Source: miEAA, GO Annotations mature

microRNAs (3):
hsa-miR-26b-5p hsa-miR-210-3p hsa-miR-449a

microRNA set: positive regulation of apoptotic signaling pathway (GO:2001235)
